Organism: Homo sapiens
Source: ChEA3 tissue library, circulatory
Content: genes co-expressed with the factor in samples of this tissue

Co-expressed genes (300):
FAM135B RICTOR RP11-99A14.1 MTO1 SFMBT2 DELEC1 ZNF141 ANKRD36 ANKUB1 RASEF ZNF675 RDH16 CTD-2554C21.2 CTSLP2 KRT18P57 ZNF555 C8orf34 EFCAB5 SLC35G5 CRLF3 KIAA2012 ATAD2B RALGAPA1 ZNF451 RP11-252A24.2
GCSAML ZNF90P1 DDX50P1 PRDM14 ZNF800 HMBOX1 GOLGA2P5 TLL2 ZNF587B LCOR SMG1P3 ARMC8 EFCAB13 HINFP GPATCH2L C2orf92 WHAMMP3 USP15 KCNJ13 SLC6A20 BRAF OLA1P3 PPP5D1P TAF1D GTF2IP7
ZNF283 ADGB RLF ANKRD36C AP000769.1 RP11-453N18.1 ELF2 GALR1 TSEN2 RP11-646I6.3 ZNF292 USP3 ZNF200 GLB1L3 XRN1 B4GALNT2 ZNF519 RP11-201O14.1 SMCHD1 DENND4A RP11-793H13.12 CELA3B ACSM2A RAPGEF6 RP11-44F14.1
SLC60A2 CEP350 SACK1F FAM47E JMJD1C KLRD1 CPN2 HAPSTR1 INSL6 CLLU1 ZNF347 C12orf76 BRWD1 KMT2C RPS20P22 KDM7A RIF1 ZNF124 ZNF264 POC1B TMEM236 PRRG4 DYRK1A PPP2R2B AC092881.1
HTR1DP1 RGPD5 LRCH3 FAM135A RPL23AP23 USP37 HLA-L PNRC1 TCAF2 RBM15 VCPIP1 INO80D CFL1P1 FABP7P1 TMEM14EP ZNF791 AKR1B15 RP11-381O7.3 HLA-DPB2 REL TUT4 SLC27A5 ABCC6 CCDC66 PCDHA4
B3GALT5 AACSP1 REDIC1 RP11-484L7.2 AC027612.3 RP11-157K17.5 SMIM18 ZNF554 CTD-2062A1.2 ZNF562 RSBN1 RP11-214J9.1 GADL1 ANKLE1 CHD2 SNX13 NPIPB4 PKHD1 COA1 CCDC30 RP4-728D4.3 AGO3 SERPINA10 CYB5R4 UNC13C
LPP CAP2P1 RP11-475E11.2 ZNF445 ERVW-1 ZNF407 ZNF814 AP3B2 SNX29P2 CTD-2206N4.4 C4BPB GAPVD1 DGKH SAMD8 MAPK6P3 OXNAD1 CTD-2024I7.1 CFLAR HUNK RP3-449O17.1 CTD-2381F24.1 RP11-188C12.2 RP11-277I20.2 EDDM3CP RP11-153M7.3
CCDC7 TMC2 SETX TC2N VNN3P ODF2L TPH2 ANKRD36B C2orf81 SMG1P1 VPS13D AC024560.3 RP11-539G18.1 RP11-820K3.4 UGT1A1 COX6CP17 HIPK1 GPR82 SPATA6L IFNW1 KIAA0825 RP11-203I2.2 TAS2R64P ZBTB10 RP11-455G16.1
HIPK3 AC009060.1 SIGLEC8 SHPRH METTL21AP1 SLC38A9 RP11-406H23.5 CHP2 HELZ ARHGAP15 INTS6 AC073333.1 NIBAN3 ZNF774 TRAPPC3L TET2 FAM181B SETD2 RORA CYB5R5 CCDC125 PDE6A SMAD2 FYB2 ZNF776
AC004076.7 LINC02898 IGFL4 CLMN SPN CCNT2 NXNL2 LHFPL5 PCNX1 BIRC6 KCNB1 SLFN12L SYNE2 PTPN4 TAOK1 VPS13C RPS20P15 TIGD1 TEX35 HELB MTND1P32 PSMD10P1 AC008072.1 NPAP1 ARID2
CHD1 RP11-1060J15.3 ZFYVE16 ADAM32 PTBP2 CYP46A1 CYP4F11 NUFIP2 IYD RP11-697N18.1 RP1-37M3.8 ZBTB25 RP11-9J18.1 ZNF765 PABPC1P11 PATE4 POTEH ACAP1 RP5-1063M23.3 SMG1 SCIMP OR7D2 RP11-317F20.2 ETF1P2 RAB21
RGSL1 RANBP17 PAXBP1 RP11-274B21.1 CDKL5 LRRTM2 C6orf163 IMMP1LP1 TYW5 FNTA SZT2 LASP1NB C2CD3 AL590762.10 GPR18 RP11-551L14.4 NPAT RERG PGBD2 CTD-2311M21.2 CCDC83 ZNF160 RCVRN SFT2D2 MUC20

Transcription factor: RAX2 (retina and anterior neural fold homeobox 2)
